Organism: Canis lupus familiaris
Source: Gene Ontology annotations
Aspect: biological process
Evidence codes: IEA electronic annotation

Genes annotated directly (2):
- APBB2 (amyloid beta precursor protein binding family B member 2): involved in, IEA
- CHEK1 (checkpoint kinase 1): involved in, IEA

Further genes annotated to more specific terms (137):
- CDT1 (chromatin licensing and DNA replication factor 1)
- CDC5L (cell division cycle 5 like)
- RAD9A (RAD9 checkpoint clamp component A)
- FANCD2 (FA complementation group D2)
- CDC7 (cell division cycle 7)
- CDKN2D (cyclin dependent kinase inhibitor 2D)
- LOC119877459 (checkpoint protein HUS1)
- SDE2 (SDE2 telomere maintenance homolog)
- RBL1 (RB transcriptional corepressor like 1)
- RAD21 (RAD21 cohesin complex component)
- MRNIP (MRN complex interacting protein)
- RFWD3 (ring finger and WD repeat domain 3)
- ZNF830 (zinc finger protein 830)
- FUNDC2 (FUN14 domain containing 2)
- ATR (ATR serine/threonine kinase)
- A0A8I3S1N2
- CLOCK (clock circadian regulator)
- TSNAX (translin associated factor X)
- MRE11 (MRE11 homolog, double strand break repair nuclease)
- BUB1 (BUB1 mitotic checkpoint serine/threonine kinase)
- HEXIM2 (HEXIM P-TEFb complex subunit 2)
- ZFP36L1 (ZFP36 ring finger protein like 1)
- CHEK2 (checkpoint kinase 2)
- FOXN3 (forkhead box N3)
- CDK1 (cyclin dependent kinase 1)
- CHMP4C (charged multivesicular body protein 4C)
- PLK1 (polo like kinase 1)
- CDKN2B (cyclin dependent kinase inhibitor 2B)
- RAD1 (RAD1 checkpoint DNA exonuclease)
- INTS7 (integrator complex subunit 7)
- FBXO5 (F-box protein 5)
- KNTC1 (kinetochore associated 1)
- TEX14 (testis expressed 14, intercellular bridge forming factor)
- RAD17 (RAD17 checkpoint clamp loader component)
- USP44 (ubiquitin specific peptidase 44)
- INHBA (inhibin subunit beta A)
- RHNO1 (RAD9-HUS1-RAD1 interacting nuclear orphan 1)
- ACVR1 (activin A receptor type 1)
- SPDL1 (spindle apparatus coiled-coil protein 1)
- INIP (INTS3 and NABP interacting protein)
- PLK3 (polo like kinase 3)
- CLSPN (claspin)
- HORMAD2 (HORMA domain containing 2)
- PABIR3
- TPR (translocated promoter region, nuclear basket protein)
- MAD1L1 (mitotic arrest deficient 1 like 1)
- PDIK1L (PDLIM1 interacting kinase 1 like)
- MAD2L1 (mitotic arrest deficient 2 like 1)
- MACROH2A1 (macroH2A.1 histone)
- DOT1L (DOT1 like histone lysine methyltransferase)
- DNA2 (DNA replication helicase/nuclease 2)
- DTX3L (deltex E3 ubiquitin ligase 3L)
- APC (APC regulator of WNT signaling pathway)
- TICRR (TOPBP1 interacting checkpoint and replication regulator)
- KLHL22 (kelch like family member 22)
- CDK5RAP3 (CDK5 regulatory subunit associated protein 3)
- ATF2 (activating transcription factor 2)
- FAM107A (family with sequence similarity 107 member A)
- H2AX (H2A.X variant histone)
- DTL (denticleless E3 ubiquitin protein ligase homolog)
- BIRC5 (baculoviral IAP repeat containing 5)
- MUS81 (MUS81 structure-specific endonuclease subunit)
- ZNF655 (zinc finger protein 655)
- A0A8I3Q402
- DCUN1D3 (defective in cullin neddylation 1 domain containing 3)
- LOC610150 (lys-63-specific deubiquitinase BRCC36-like)
- E2F1 (E2F transcription factor 1)
- ORC1 (origin recognition complex subunit 1)
- ZFYVE19 (zinc finger FYVE-type containing 19)
- NAE1 (NEDD8 activating enzyme E1 subunit 1)
- NOP53 (NOP53 ribosome biogenesis factor)
- EME1 (essential meiotic structure-specific endonuclease 1)
- LOC100684931
- TAOK2 (TAO kinase 2)
- TP53BP1 (tumor protein p53 binding protein 1)
- BRCA1 (BRCA1 DNA repair associated)
- CDKN1C (cyclin dependent kinase inhibitor 1C)
- E2F7 (E2F transcription factor 7)
- LOC100687713 (BUB3-interacting and GLEBS motif-containing protein ZNF207)
- A0A8I3P4A2
- MOS (MOS proto-oncogene, serine/threonine kinase)
- NBN (nibrin)
- GPR15LG (G protein-coupled receptor 15 ligand)
- HUS1 (HUS1 checkpoint clamp component)
- ATF5 (activating transcription factor 5)
- ETAA1 (ETAA1 activator of ATR kinase)
- ZWILCH (zwilch kinetochore protein)
- TIPIN (TIMELESS interacting protein)
- USP28 (ubiquitin specific peptidase 28)
- BABAM2 (BRISC and BRCA1 A complex member 2)
- TTK (TTK protein kinase)
- BABAM1 (BRISC and BRCA1 A complex member 1)
- IK (IK cytokine)
- RINT1 (RAD50 interactor 1)
- GPR132 (G protein-coupled receptor 132)
- ZNF207 (zinc finger protein 207)
- DONSON (DNA replication fork stabilization factor DONSON)
- BRSK1 (BR serine/threonine kinase 1)
- ATRIP (ATR interacting protein)
- CDKN1B (cyclin dependent kinase inhibitor 1B)
- CHFR (checkpoint with forkhead and ring finger domains)
- INTS3 (integrator complex subunit 3)
- CCND1 (cyclin D1)
- TRIP13 (thyroid hormone receptor interactor 13)
- HORMAD1 (HORMA domain containing 1)
- BUB1B (BUB1 mitotic checkpoint serine/threonine kinase B)
- NABP1 (nucleic acid binding protein 1)
- RB1 (RB transcriptional corepressor 1)
- TOPBP1 (DNA topoisomerase II binding protein 1)
- A0A8I3P6F9
- PITPNM1 (phosphatidylinositol transfer protein membrane associated 1)
- VPS4A (vacuolar protein sorting 4 homolog A)
- NABP2 (nucleic acid binding protein 2)
- DLG1 (discs large MAGUK scaffold protein 1)
- BLM (BLM RecQ like helicase)
- WEE1 (WEE1 G2 checkpoint kinase)
- GTPBP4 (GTP binding protein 4)
- PKMYT1 (protein kinase, membrane associated tyrosine/threonine 1)
- ATM (ATM serine/threonine kinase)
- ABRAXAS1 (abraxas 1, BRCA1 A complex subunit)
- ZWINT (ZW10 interacting kinetochore protein)
- CDC6 (cell division cycle 6)
- RBL2 (RB transcriptional corepressor like 2)
- MDC1 (mediator of DNA damage checkpoint 1)
- KANK2 (KN motif and ankyrin repeat domains 2)
- UIMC1 (ubiquitin interaction motif containing 1)
- TIMELESS (timeless circadian regulator)
- RGCC (regulator of cell cycle)
- IER3 (immediate early response 3)
- MAP3K20 (mitogen-activated protein kinase kinase kinase 20)
- PRKDC (protein kinase, DNA-activated, catalytic subunit)
- HASPIN (histone H3 associated protein kinase)
- DACT1 (dishevelled binding antagonist of beta catenin 1)
- PTEN (phosphatase and tensin homolog)
- NEK11 (NIMA related kinase 11)
- ZW10 (zw10 kinetochore protein)
- HINFP (histone H4 transcription factor)

GO term: negative regulation of cell cycle phase transition
Any process that stops, prevents or reduces the frequency, rate or extent of cell cycle phase transition.
Identifier: GO:1901988
Synonyms: down regulation of cell cycle phase transition; down regulation of cell cycle transition; down-regulation of cell cycle phase transition; down-regulation of cell cycle transition; downregulation of cell cycle phase transition; downregulation of cell cycle transition
Parent terms: is a negative regulation of cell cycle process; is a regulation of cell cycle phase transition
Regulates: negatively regulates cell cycle phase transition
Child terms with annotated genes: cell cycle checkpoint signaling (102); negative regulation of mitotic cell cycle phase transition (102); negative regulation of meiotic cell cycle phase transition (5); negative regulation of metaphase/anaphase transition of cell cycle (28); negative regulation of cell cycle G2/M phase transition (54); negative regulation of cell cycle G1/S phase transition (26)
